Phenotype: dendritic termini number reduced
Species: Caenorhabditis elegans
Database: WormBase phenotype annotations
Description: The number of terminal regions of a neuron's dendrite is less that that observed for control animals.
Identifier: WBPhenotype:0002259
Parent terms: is a dendrite development variant

Genes whose perturbation gives this phenotype (19):
- cpb-3 (Cytoplasmic polyadenylation element-binding protein 3): (allele) WBPaper00046432
- set-2 (Histone-lysine N-methyltransferase set-2): (allele) WBPaper00046432
- larp-5 (HTH La-type RNA-binding domain-containing protein): (allele) WBPaper00046432
- act-4 (Actin;Actin-4): (allele) WBPaper00056091
- atg-3 (Ubiquitin-like-conjugating enzyme ATG3): (RNAi) WBPaper00046432
- rbm-39 (RRM domain-containing protein): (allele) WBPaper00046432; (RNAi) WBPaper00046432
- C07H6.10 (ncRNA): (allele) WBPaper00046432
- tiam-1 (DH domain-containing protein): (allele) WBPaper00056091
- rsp-6 (putative splicing factor, arginine/serine-rich 6): (allele) WBPaper00046432
- unc-73 (CRAL-TRIO domain-containing protein;DH domain-containing protein;Rho guanine nucleotide exchange factor 26;Triple functional domain protein): (allele) WBPaper00056964
- mig-10 (Abnormal cell migration protein 10): (allele) WBPaper00056964
- unc-34 (VASP tetramerization domain-containing protein;VASP_tetra domain-containing protein;WH1 domain-containing protein): (allele) WBPaper00056964
- dcr-1 (Death-promoting deoxyribonuclease): (allele) WBPaper00046432
- sup-26 (RRM domain-containing protein): (allele) WBPaper00046432
- rsp-3 (putative splicing factor, arginine/serine-rich 3): (allele) WBPaper00046432
- cgh-1 (ATP-dependent RNA helicase cgh-1): (allele) WBPaper00046432
- mbl-1 (Muscleblind-like protein): (allele) WBPaper00046432
- mtr-4 (mRNA transport homolog 4): (allele) WBPaper00046432
- ddx-17 (RNA helicase): (RNAi) WBPaper00046432
